Relations of Saccharomyces cerevisiae TAF1 in curated interaction databases, through Pathway Commons

TAF1 interacts with ADA2 (IntAct/BioGRID) [PMID 10611242, 11805826, 16429126, 16554755]; ATG14 (BioGRID) [PMID 22875988]; CCM1 (BioGRID) [PMID 22875988]; CCR4 (BioGRID) [PMID 29158339]; CDC37 (BioGRID) [PMID 24452458]; CTR9 (BioGRID) [PMID 22875988]; EAF1 (IntAct) [PMID 16429126]; HAP2 (IntAct) [PMID 21179020]; HSF1 (IntAct) [PMID 21179020]; IMD2 (IntAct) [PMID 16429126]; IMD3 (IntAct) [PMID 16429126]; INO80 (BioGRID) [PMID 12052880]; LSM12 (IntAct/BioGRID) [PMID 16554755]; MCM3 (IntAct) [PMID 21179020]; MCM6 (IntAct) [PMID 21179020]; MED4 (IntAct) [PMID 16429126]; MED6 (IntAct) [PMID 16429126]; NAB2 (BioGRID) [PMID 19840948]; NET1 (IntAct) [PMID 16429126, 21179020]; NOP2 (BioGRID) [PMID 22875988]; NOP53 (BioGRID) [PMID 22875988]; NOT3 (BioGRID) [PMID 22875988]; PAB1 (IntAct) [PMID 16429126]; RFX1 (BioGRID) [PMID 16107689]; RPL27A (IntAct) [PMID 16429126].
TAF1 interacts with RPL30 (IntAct) [PMID 16429126]; RPL5 (IntAct) [PMID 16429126]; RPL7A (IntAct) [PMID 16429126]; RPS3 (IntAct/BioGRID) [PMID 16429126]; SGF29 (IntAct/BioGRID) [PMID 16429126, 16554755, 22875988]; SSA1 (IntAct) [PMID 19536198]; SSA2 (IntAct) [PMID 16429126]; TAF10 (IntAct/BioGRID) [PMID 8662725, 9154807, 10788514, 11158301, 11533254, 11940675 and 11 more]; TAF11 (IntAct/BioGRID) [PMID 9083082, 10788514, 11805826, 12052880, 12138208, 15657423 and 8 more]; TAF12 (IntAct/BioGRID) [PMID 8962109, 10611242, 10751405, 10788514, 11158301, 11585915 and 10 more]; TAF13 (IntAct/BioGRID) [PMID 10788514, 11805826, 12052880, 12138208, 15448131, 16429126 and 6 more]; TAF2 (IntAct/BioGRID) [PMID 8083216, 10788514, 11585915, 11805826, 12052880, 12138208 and 5 more]; TAF3 (IntAct/BioGRID) [PMID 10788514, 11158301, 11585915, 11805826, 12052880, 12138208 and 9 more]; TAF4 (IntAct/BioGRID) [PMID 7667272, 10751405, 10788514, 11805826, 12052880, 12138208 and 9 more]; TAF5 (IntAct/BioGRID) [PMID 9488488, 10751405, 10788514, 11158301, 11585915, 11805826 and 9 more]; TAF6 (IntAct/BioGRID) [PMID 7667272, 9154807, 9488488, 10611242, 10788514, 11158301 and 13 more]; TAF7 (IntAct/BioGRID) [PMID 7667272, 10788514, 12052880, 12138208, 12582245, 12840001 and 7 more]; TAF8 (IntAct/BioGRID) [PMID 10788514, 12052880, 12138208, 12215531, 12840001, 16407318 and 6 more]; TAF9 (IntAct/BioGRID) [PMID 8962109, 10788514, 11585915, 11805826, 12052880, 12138208 and 9 more]; TOP1 (IntAct) [PMID 16429126]; TRA1 (IntAct) [PMID 16429126]; XRN1 (IntAct) [PMID 16429126]; YAP1 (IntAct) [PMID 16429126].
TAF1 is in a complex with TAF10 (IntAct) [PMID 12093743, 14681455]; TAF11 (IntAct) [PMID 12093743, 14681455]; TAF12 (IntAct) [PMID 12093743, 14681455]; TAF13 (IntAct) [PMID 12093743, 14681455]; TAF2 (IntAct) [PMID 12093743, 14681455]; TAF3 (IntAct) [PMID 12093743, 14681455]; TAF4 (IntAct) [PMID 12093743, 14681455]; TAF5 (IntAct) [PMID 12093743, 14681455]; TAF6 (IntAct) [PMID 12093743, 14681455]; TAF7 (IntAct) [PMID 12093743, 14681455]; TAF8 (IntAct) [PMID 12093743, 14681455]; TAF9 (IntAct) [PMID 12093743, 14681455].